ankyloblepharon-ectodermal defects-cleft lip/palate syndrome
Mus musculus, Rat Genome Database disease ontology annotations

An ectodermal dysplasia that is characterized by ankyloblepharon filiforme adnatum and cleft lip and palate, and that has material basis in heterozygous mutation in the tumor protein p63 (TP63) gene on chromosome 3q27.

Identifier: DOID:0090119
Synonyms: AEC syndrome; ANKYLOBLEPHARON-ECTODERMAL DEFECTS-CLEFT LIP/PALATE; Ankyloblepharon-Ectodermal Defects-Cleft Lip and Palate Syndrome; Ankyloblepharon-Ectodermal Defects-Cleft Lip-Cleft Palate; Hay-Wells syndrome; Hay-Wells syndrome dominant form
Parent terms: is a autosomal dominant disease; is a ectodermal dysplasia; is a cleft palate; is a Eye Abnormalities; is a cleft lip
Evidence codes: IAGP association of genotype and phenotype; ISO sequence orthology

Genes annotated directly (1):
- Trp63 (transformation related protein 63): IAGP from MouseDO; ISO from OMIM; ISO from ClinVar PMID:10535733; 2 more
